Gene list: GOCC_CUL5_RING_UBIQUITIN_LIGASE_COMPLEX
Species: Mus musculus
Database: MSigDB 2026.2.Mm, GO cellular component
Description: Cul5-RING ubiquitin ligase complex
Exact source: GO:0031466

Members (26):
- Asb18 (ankyrin repeat and SOCS box-containing 18)
- Socs2 (suppressor of cytokine signaling 2)
- Asb11 (ankyrin repeat and SOCS box-containing 11)
- Rnf7 (ring finger protein 7)
- Arih2 (ariadne RBR E3 ubiquitin protein ligase 2)
- Asb4 (ankyrin repeat and SOCS box-containing 4)
- Lrrc41 (leucine rich repeat containing 41)
- Pcmtd1 (protein-L-isoaspartate (D-aspartate) O-methyltransferase domain containing 1)
- Lrrc58 (leucine rich repeat containing 58)
- Asb2 (ankyrin repeat and SOCS box-containing 2)
- Spsb3 (splA/ryanodine receptor domain and SOCS box containing 3)
- Eloc (elongin C)
- Rab40b (Rab40B, member RAS oncogene family)
- Rab40c (Rab40C, member RAS oncogene family)
- Elob (elongin B)
- Asb9 (ankyrin repeat and SOCS box-containing 9)
- Rnf7l (ring finger protein 7 like)
- Asb16 (ankyrin repeat and SOCS box-containing 16)
- Cul5 (cullin 5)
- Asb14 (ankyrin repeat and SOCS box-containing 14)
- Ankrd9 (ankyrin repeat domain 9)
- Rbx1 (ring-box 1)
- Socs7 (suppressor of cytokine signaling 7)
- Klhdc1 (kelch domain containing 1)
- Asb7 (ankyrin repeat and SOCS box-containing 7)
- Elobl (elongin B-like)
